Gene list: Enterovirus C protein 2C
Species: Homo sapiens
Database: Enrichr library Virus-Host PPI P-HIPSTer 2020
Set type: human proteins that interact, or are predicted to interact, with a virus or viral protein
Resource: http://phipster.org/

Genes (34):
- SRC (SRC proto-oncogene, non-receptor tyrosine kinase)
- PSMC2 (proteasome 26S subunit, ATPase 2)
- ATAD1 (ATPase family AAA domain containing 1)
- YWHAG (tyrosine 3-monooxygenase/tryptophan 5-monooxygenase activation protein gamma)
- ATAD3A (ATPase family AAA domain containing 3A)
- PSMC6 (proteasome 26S subunit, ATPase 6)
- VCP (valosin containing protein)
- BRCA1 (BRCA1 DNA repair associated)
- PSMC3 (proteasome 26S subunit, ATPase 3)
- STAT1 (signal transducer and activator of transcription 1)
- YWHAH (tyrosine 3-monooxygenase/tryptophan 5-monooxygenase activation protein eta)
- RFC5 (replication factor C subunit 5)
- ARRB2 (arrestin beta 2)
- GRB2 (growth factor receptor bound protein 2)
- BCS1L (BCS1 ubiquinol-cytochrome c reductase complex chaperone)
- PVR (PVR cell adhesion molecule)
- MCM7 (minichromosome maintenance complex component 7)
- KATNAL1 (katanin catalytic subunit A1 like 1)
- TERF1 (telomeric repeat binding factor 1)
- PAICS (phosphoribosylaminoimidazole carboxylase and phosphoribosylaminoimidazolesuccinocarboxamide synthase)
- KATNA1 (katanin catalytic subunit A1)
- YWHAB (tyrosine 3-monooxygenase/tryptophan 5-monooxygenase activation protein beta)
- TP53 (tumor protein p53)
- ATM (ATM serine/threonine kinase)
- TK1 (thymidine kinase 1)
- PSMC4 (proteasome 26S subunit, ATPase 4)
- FN1 (fibronectin 1)
- TAP2 (transporter 2, ATP binding cassette subfamily B member)
- PSMC1 (proteasome 26S subunit, ATPase 1)
- YWHAE (tyrosine 3-monooxygenase/tryptophan 5-monooxygenase activation protein epsilon)
- SFN (stratifin)
- YWHAQ (tyrosine 3-monooxygenase/tryptophan 5-monooxygenase activation protein theta)
- TERF2 (telomeric repeat binding factor 2)
- YWHAZ (tyrosine 3-monooxygenase/tryptophan 5-monooxygenase activation protein zeta)
